diphosphate
Homo sapiens, Harmonizome dataset GeneRIF Biological Term Annotations

Set type: biological term
Association: gene-biological term associations from literature-supported statements describing functions of genes
Measurement: association by literature curation

Genes (33):
- APRT (adenine phosphoribosyltransferase)
- BCKDHB (branched chain keto acid dehydrogenase E1 subunit beta)
- CYP2C19 (cytochrome P450 family 2 subfamily C member 19)
- CYP51A1 (cytochrome P450 family 51 subfamily A member 1)
- DOCK9 (dedicator of cytokinesis 9)
- FDFT1 (farnesyl-diphosphate farnesyltransferase 1)
- FDPS (farnesyl diphosphate synthase)
- GDI2 (GDP dissociation inhibitor 2)
- GGPS1 (geranylgeranyl diphosphate synthase 1)
- HINT1 (histidine triad nucleotide binding protein 1)
- IDI1 (isopentenyl-diphosphate delta isomerase 1)
- IDI2 (isopentenyl-diphosphate delta isomerase 2)
- ITGA2B (integrin subunit alpha 2b)
- ITGB3 (integrin subunit beta 3)
- KCNN4 (potassium calcium-activated channel subfamily N member 4)
- KIF11 (kinesin family member 11)
- MVD (mevalonate diphosphate decarboxylase)
- NME1 (NME/NM23 nucleoside diphosphate kinase 1)
- NME2 (NME/NM23 nucleoside diphosphate kinase 2)
- NME7 (NME/NM23 family member 7)
- PALB2 (partner and localizer of BRCA2)
- PDSS1 (decaprenyl diphosphate synthase subunit 1)
- PDSS2 (decaprenyl diphosphate synthase subunit 2)
- PLPP6 (phospholipid phosphatase 6)
- RGS19 (regulator of G protein signaling 19)
- RPA2 (replication protein A2)
- RSAD2 (radical S-adenosyl methionine domain containing 2)
- SNCA (synuclein alpha)
- SREBF2 (sterol regulatory element binding transcription factor 2)
- TGM2 (transglutaminase 2)
- UGT1A1 (UDP glucuronosyltransferase family 1 member A1)
- UGT1A4 (UDP glucuronosyltransferase family 1 member A4)
- VWF (von Willebrand factor)
